# nephron epithelium development

Organism: Homo sapiens
Source: Harmonizome dataset GO Biological Process Annotations
Set type: biological process
Association: gene-biological process associations from curated gene annotations
Measurement: association by literature curation

The process whose specific outcome is the progression of the nephron epithelium over time, from its formation to the mature structure. An epithelium is a tissue that covers the internal or external surfaces of an anatomical structure. The nephron epithelium is a tissue that covers the surface of a nephron. (Gene Ontology, GO_0072009)

Genes (22):
ACAT1 AQP1 AQP11 CALB1 CD34 DLL1 FOXC2 HEYL HNF1B JAG1 NOTCH1 OSR1 PAX2 PAX8 PDGFB PECAM1 PKD1 PKD2 POU3F3 TFAP2B UMOD WNT7B

Link: http://amigo.geneontology.org/amigo/term/GO:0072009
